Organism: Candida albicans SC5314
Source: Gene Ontology annotations
Aspect: molecular function
Evidence codes: IEA electronic annotation; ISS sequence or structural similarity

Genes annotated directly (1):
- RBT7 (Rbt7p): enables, ISS PMID:10978273

Genes annotated directly: enables, IEA (5):
- CAALFM_C112350WA (exosome catalytic subunit)
- IRE1 (bifunctional endoribonuclease/protein kinase)
- KEM1 (chromatin-binding exonuclease)
- MSU1 (Msu1p)
- SSD1 (mRNA-binding translational repressor)

Further genes annotated to more specific terms (45):
CAALFM_C112610WA CAALFM_C106800WA CAALFM_C300300WA CAALFM_C206230WA RNH1 CAALFM_C703400CA CAALFM_C404140WA DCR1 HBR3 SEN2 CAALFM_C404670CA ZCF27 CAALFM_C504260WA CDL1 CAALFM_C406840WA RCL1 CAALFM_C200690WA POP2 RNY11 VHR1 RNH35 CAALFM_C302750WA CAALFM_C500280CA MRPL3 CAALFM_C603260WA
POP3 CAALFM_C205670CA DBR1 CAALFM_CR09330CA REX2 AGO1 SEN15 CAALFM_C602580WA CAALFM_C300420WA CCR4 RAT1 CAALFM_C112480WA DOM34 CAALFM_C111960CA CAALFM_C109070WA RPR1 CAALFM_C113770CA RRP6 CAALFM_C400740WA CAALFM_C602880WA

GO term: RNA nuclease activity
Catalysis of the cleavage of phosphodiester bonds in chains of RNA.
Identifier: GO:0004540
Synonyms: ribonuclease activity
Parent terms: is a nuclease activity; is a catalytic activity, acting on RNA
Child terms with annotated genes: RNA endonuclease activity (36); RNA exonuclease activity (17); tRNA-specific ribonuclease activity (8); double-stranded RNA-specific ribonuclease activity (7)
